Natranaerobius thermophilus JW/NM-WN-LF: curated Gene Ontology annotations
Source: UniProt-GOA
Evidence codes: ISS sequence or structural similarity

glycerol metabolic process (biological process, GO:0006071)
- glpK (Glycerol kinase): involved in, ISS

glycerol kinase activity (molecular function, GO:0004370)
- glpK: enables, ISS
